NONHSAG031559
Homo sapiens, miEAA, NPInter precursor

microRNAs (3):
- hsa-mir-150
- hsa-mir-181c
- hsa-mir-181d
